N6-methyl-AMP deaminase activity
Canis lupus familiaris, Gene Ontology annotations

Catalysis of the reaction: H+ + H2O + N6-methyl-AMP = IMP + methylamine. Can also use N6-methyl-dAMP as a substrate.

Identifier: GO:0062154
Synonyms: MAPDA; N6-mAMP deaminase activity; N6-methyl-AMP/dAMP aminohydrolase
Parent terms: is a deaminase activity
Aspect: molecular function
Evidence codes: IEA electronic annotation

Genes annotated directly (1):
- MAPDA (N6-Methyl-AMP deaminase): enables, IEA
